Organism: Homo sapiens
Source: miEAA, miRPathDB GO Biological process mature

microRNAs (2):
- hsa-miR-21-5p
- hsa-miR-503-3p

microRNA set: regulation of regulatory T cell differentiation
